# cAMP biosynthetic process

Organism: Sus scrofa
Source: Gene Ontology annotations
Aspect: biological process
Evidence codes: IBA biological aspect of ancestor; IEA electronic annotation

The chemical reactions and pathways resulting in the formation of the nucleotide cAMP (cyclic AMP, adenosine 3',5'-cyclophosphate).

Genes annotated directly (3):
- ADCY10 (adenylate cyclase 10): involved in, IEA
- ADCY2 (adenylate cyclase 2): involved in, IEA
- ADCY9 (adenylate cyclase 9): involved in, IBA; IEA

Genes annotated directly: involved in, IEA; IBA (7):
ADCY1, ADCY3, ADCY4, ADCY5, ADCY6, ADCY7, ADCY8

Identifier: GO:0006171
Synonyms: 3',5' cAMP biosynthesis; 3',5' cAMP biosynthetic process; 3',5'-cAMP biosynthesis; 3',5'-cAMP biosynthetic process; adenosine 3',5'-cyclophosphate biosynthesis; adenosine 3',5'-cyclophosphate biosynthetic process
Parent terms: is a purine ribonucleotide biosynthetic process; is a cyclic nucleotide biosynthetic process; is a cAMP metabolic process
